GAD Gene-Disease Associations
Organism: Homo sapiens
Source: Harmonizome
Gene-disease associations curated from genetic association studies

ABCA1, ABCG1, ABCG5, ABCG8 (atherosclerosis; hyperlipidemias; disease cluster belonging to disease group unknown (Genetic Association Database))
GSTM1, GSTP1, GSTT1 (neoplasms, prostatic; prostatic hyperplasia; prostatic neoplasms; disease cluster belonging to disease group cancer (Genetic Association Database))
AGT, SERPINE1 (arterial disease, renal; disease cluster belonging to disease group cardiovascular (Genetic Association Database))
TP53 (breast neoplasms; carcinoma;; disease cluster belonging to disease group cancer (Genetic Association Database))
CCND1 (lymphocytic lymphoma of intermediate differentiation; disease cluster belonging to disease group other (Genetic Association Database))
MPO, NOS3 (coronary vasculopathy; disease cluster belonging to disease group cardiovascular (Genetic Association Database))
HFE (dna virus infections; fatty liver; flaviviridae infections; hepatitis, viral, human; disease cluster belonging to disease group infection (Genetic Association Database))
FBN1 (aortic aneurysm, thoracic)
CD209 (hepatitis c, chronic; liver cirrhosis; liver diseases; disease cluster belonging to disease group infection (Genetic Association Database))
GABPA (lupus erythematosus; chronic obstructive pulmonary disease/copd; disease cluster belonging to disease group immune (Genetic Association Database))
F5, MTHFR (activated protein c resistance; homocystinuria; hyperhomocysteinemia; muscle spasticity; sepsis; septic shock; shock, septic; systemic infection; thrombophilia; disease cluster belonging to disease group cardiovascular (Genetic Association Database))
MTHFR (coronary disease; coronary heart disease; neural tube defects; disease cluster belonging to disease group cardiovascular (Genetic Association Database))
CAT (blood catalase levels; disease cluster belonging to disease group unknown (Genetic Association Database))
VDR (bone metastases; disease cluster belonging to disease group metabolic (Genetic Association Database))
PEMT (choline deficiency; fatty liver; disease cluster belonging to disease group unknown (Genetic Association Database))
F5 (blood coagulation disorders; protein c deficiency; protein s deficiency; pulmonary embolism; pulmonary embolisms; thrombosis; venous thrombosis; disease cluster belonging to disease group hematological (Genetic Association Database))
HBB, HFE (beta thalassemia; beta-thalassemia; hemochromatosis; disease cluster belonging to disease group hematological (Genetic Association Database))
RETN (body mass; cholesterol, hdl; triglycerides; diabetes, type 2; cholesterol, ldl; hypertension; atherosclerosis; disease cluster belonging to disease group metabolic (Genetic Association Database))
WT1 (wilm's tumor)
FCGR2A, FCGR3A, FCGR3B (multiple sclerosis; lupus erythematosus; wegener's granulomatosis; guillain-barre syndrome; thrombocytopenic purpura, idiopathic; disease cluster belonging to disease group immune (Genetic Association Database))
ACE (cardiovascular diseases; kidney failure; kidney; failure; disease cluster belonging to disease group cardiovascular (Genetic Association Database))
HBB (anemia, sickle cell; diabetes mellitus, insulin-dependent; diabetes mellitus, type 1; sickle cell anemia; disease cluster belonging to disease group hematological (Genetic Association Database))
TPMT (drug toxicity; inflammatory bowel disease, nos; inflammatory bowel diseases; disease cluster belonging to disease group unknown (Genetic Association Database))
GP9, ITGA2, ITGA2B, ITGB3 (graft occlusion, vascular; kidney failure, chronic; thrombosis; disease cluster belonging to disease group unknown (Genetic Association Database))
UGT1A1 (colorectal cancer irinotecan pharmacokinetics; disease cluster belonging to disease group pharmacogenomic (Genetic Association Database))
CYP2C19 (imipramine plasma concentrations; disease cluster belonging to disease group unknown (Genetic Association Database))
FTO (c-reactive protein blood levels; disease cluster belonging to disease group metabolic (Genetic Association Database))
GSTP1 (carcinoma, squamous cell; head and neck neoplasms; squamous cell carcinoma; tobacco use disorder; disease cluster belonging to disease group cancer (Genetic Association Database))
GLC1B, IL1B, MTHFR (glaucoma; glaucoma, open-angle; disease cluster belonging to disease group vision (Genetic Association Database))
FABP4, PPARG (insulin sensitivity and body composition; disease cluster belonging to disease group normalvariation (Genetic Association Database))
